# Abnormal Femur Morphology (MP:0000559)

Organism: Mus musculus
Source: Enrichr library KOMP2 Mouse Phenotypes 2022
Set type: genes associated with a phenotype
Resource: https://www.mousephenotype.org/

Genes (14):
- Bnip2 (BCL2/adenovirus E1B interacting protein 2)
- Chpf (chondroitin polymerizing factor)
- Col1a2 (collagen, type I, alpha 2)
- Col9a2 (collagen, type IX, alpha 2)
- Ctrc (chymotrypsin C)
- Cyp27b1 (cytochrome P450, family 27, subfamily b, polypeptide 1)
- Duoxa2 (dual oxidase maturation factor 2)
- Fbn2 (fibrillin 2)
- Lrrk1 (leucine-rich repeat kinase 1)
- Pitx1 (paired-like homeodomain transcription factor 1)
- Sik3 (SIK family kinase 3)
- Slc38a2 (solute carrier family 38, member 2)
- Tent5a (terminal nucleotidyltransferase 5A)
- Timp1 (tissue inhibitor of metalloproteinase 1)
